Organism: Homo sapiens
Source: Harmonizome dataset PFOCR Pathway Figure Associations 2024
Set type: pathway
Association: protein-pathway associations extracted from figures in published literature
Measurement: association by literature curation

Genes (8):
- BRCA1 (BRCA1 DNA repair associated)
- MDM2 (MDM2 proto-oncogene)
- H2AX (H2A.X variant histone)
- E2F1 (E2F transcription factor 1)
- RAD50 (RAD50 double strand break repair protein)
- MRE11 (MRE11 double strand break repair nuclease)
- ATM (ATM serine/threonine kinase)
- BAX (BCL2 associated X, apoptosis regulator)

Gene list: PMC3132181__F1
Analysis of Individual Molecular Events of DNA Damage Response by Flow and Image Assisted Cytometry (Pathway Figure Optical Character Recognition, )
Study: PMC3132181
Link: https://pfocr.wikipathways.org/figures/PMC3132181__F1.html
